Organism: Homo sapiens
Source: miEAA, NPInter mature

microRNAs (36):
- hsa-miR-106a-3p
- hsa-miR-1298-5p
- hsa-miR-135b-5p
- hsa-miR-140-3p
- hsa-miR-145-3p
- hsa-miR-192-3p
- hsa-miR-199a-5p
- hsa-miR-199b-5p
- hsa-miR-214-5p
- hsa-miR-215-5p
- hsa-miR-216a-3p
- hsa-miR-320b
- hsa-miR-324-3p
- hsa-miR-326
- hsa-miR-330-3p
- hsa-miR-339-5p
- hsa-miR-3681-3p
- hsa-miR-370-3p
- hsa-miR-378a-5p
- hsa-miR-378b
- hsa-miR-378c
- hsa-miR-378d
- hsa-miR-378e
- hsa-miR-378f
- hsa-miR-378h
- hsa-miR-378i
- hsa-miR-422a
- hsa-miR-4429
- hsa-miR-488-3p
- hsa-miR-5195-3p
- hsa-miR-532-3p
- hsa-miR-665
- hsa-miR-6884-5p
- hsa-miR-6893-3p
- hsa-miR-760
- hsa-miR-892c-3p

microRNA set: RP11-395P17.11
